microRNA: mmu-miR-26b-5p (part 2 of 2)
Species: Mus musculus
Database: DIANA-TarBase v9

Targets supported by HITS-CLIP, continued:
Rassf5 Sucla2 Sema4c St6galnac3 Aars2 Rsbn1 Txn2 Exoc1 Rusf1 Kdm3b Ube2b Cnih2 Clec14a Dcaf17 Sin3b Tmem131 Efnb2 Txndc16 Eif4h Sc5d Ankhd1 Heyl Fbxo22 Naa15 Mturn
Ccdc69 Ttc9c Rfc2 Rora Rnf216 Rcor1 Fam221a Opa1 Ddias Mtus1 Atp6v0e Tmem248 Fkbp3 Rock1 Foxo1 Cmah Chchd3 Postn Gnl1 Kif21b Stat2 Cpt2 Nup37 Sephs2 Rab11fip1
Ankrd49 Hnf4a Slc36a4 Atad3a Arl5a Arhgap18 Pgap1 Gnb5 Fn3krp Malsu1 Atxn7l3 Jund Pygl Rheb Trim63 Gyg1 Trpm7 Kctd20 Tspan9 Mllt1 St6gal1 Ttc33 Ttc19 Zfp608 Uso1
Mttp Ormdl1 Satb1 Fuca1 Ttc39b Usp25 Pja2 Tbc1d2b Rab27b Rrn3 Adprh Cip2a Nemp1 Dap Lrif1 Cdkal1 Rad50 Nup153 Sh2b1 Rps6ka2 Cep290 Luc7l 2510002D24Rik C1qtnf3 Zbtb14
Slc36a1 Madd Cyp3a11 Dtna Irs1 Aif1 Srpx2 Ipo13 Atl3 Slc10a2 Blmh Retreg1 Stard4 Spns2 Arpc4 Mre11a Bicra Asah2 Tnrc6b Polr2m Clock Mcm10 Snrnp70 Arl10 Rnf19a
Znrf1 Pald1 Itih2 Wdr26 Arhgap11a Ugt2b35 Sec24c Prkd3 Epb41l4b Plpp1 Tmem131l Rtn4rl2 Tuba4a Maip1 Tmem117 Irgq Tstd3 Lpar6 Hadh Htr1b Bcl2 Sidt2 Mosmo Slfn2 Pkd1
Dcun1d2 Tamalin Hint2 Islr Trim23 Tmem176a Trim7 Usp34 Polr3c Mast4 Ndufaf7 Fam8a1 Lemd3 Stxbp6 Strn Rtf2 Dusp3 Kics2 Edrf1 Fosl1 Sgo1 BC005537 N4bp3 C6 Pm20d2
Ccl3 Espl1 Golt1b Svil Cdc42se1 Ranbp9 Mcm6 Pxylp1 Nuf2 Dhx8 St6galnac4 Bkgd Elp3 Rundc3b Apoh Otc Gpr137b Etfb Rbfox2 Klhl2 Tfpt Nisch Psmc3 Plin3 Cyp1a2
Lactb2 Daxx Pelp1 Pcid2 Serbp1 Stk26 Pygb Bmpr2 Elovl3 Rab17 6430571L13Rik C2cd5 Rad9a Lrch1 Zbtb39 3425401B19Rik Epas1 Ccpg1 Apc Scai Dctn1 Wdsub1 Msh6 Rnf34 Pip4p2
Mfn1 Ncoa7 Arhgef3 Abcf1 Rabgap1l Fundc2 Elf4 Slc16a12 Copb2 Bscl2 Ociad1 Wwp1 Mettl14 Igfbp5 Pde2a Furin Tdrd7 Gabpa Nsmf Ugcg Mgat1 Ebp B3gnt2 Rlig1 Msh3
Vezf1 Slc4a11 Snta1 Cnot10 Top1mt Eaf1 Slc26a2 Dnajc10 Vps33b Spred1 Fbxw11 Eif1ax Tle1 Tpm4 Lef1 Cnot11 Ddr1 Igdcc4 She Zfp955a Sass6 Slx4 Capn10 Micu3 Ubr7
Slc25a25 Usp20 Zfp948 Ptp4a2 C8b Cstdc4 Ephx2 Dkc1 Api5 Tardbp Smad4 Gpr34 Znfx1 Ppp1r14c Zfp652 Ash1l Rwdd1 Fstl1 Phkg1 Xpo6 Mdh1 Hs3st3b1 Vti1a Myb Pmpca
Zmym1 Tbl1xr1 Tbc1d4 Guf1 Inpp4a Cnot7 Flt4 Ctif Tmem184b Tarbp1 Tnf Ddx20 Scaf4 Rbm8a2 Hspb1 Ube2n Ahdc1 Aagab Zfp407 Med14 Ppp4r3b Apeh Set Sccpdh Pptc7
R3hcc1l Mki67 Ets2 Gsk3a AU022252 Soat1 Usp28 Gtf3c4 Mon2 Lta Tm9sf2 Ndufa7 Cenpp Ints6l Serpina1d Jmjd6 Rbm10 Tmc7 Slc72a1 Hars1 Sh3bp2 Plcg1 Prps1 Stk25 Ppp1r3f
Acss1 Arel1 Cd27 P4hb Gab1 Ldb3 Babam2 Zfp710 Alkbh8 Greb1l Tbrg4 Pakap Camta1 Hk3 Homez Cd99l2 Rilp Hint3 Bbs10 Ralgapa1 Uchl5 H2bc11 Cyc1 Slc8b1 Col6a3
Srsf11 Rnf126 Lama1 Taco1 Ndufa1 Rnf14 Casp1 Tnrc6c Rnf128 Gm49027 Bag1 Rmc1 S100pbp Tmem70 Klhdc3 Emc8 Sh3bgr Celf2 Socs4 Tmem182 Lrch3 Skil Bltp3b Ccnh Aldh6a1
Relch Celf1 Chrnd Glce Fus Nbeal1 Wdr82 Tmf1 Sgms1 Msantd2 Gimap8 Sumf1 Pdxdc1 C1rl Npepl1 Thap12 Lcp1 Skic3 Obi1 Slc30a5 Rgs3 Hgf Rgmb Tbx3 Rab43
Dapk2 Sufu Nbr1 Runx2 Cpd Zc3h14 Ifit1 Isca1 Fbxo45 Spn Zkscan4 Sel1l Ubxn4 Exd2 Khdrbs1 Snrpb2 Acvr2a Rbl1 Serinc5 Tsku Mapk1ip1l Acad12 Ifi47 Tmem119 Dhrs9
Kif20b Tgoln1 Taf4b Syt14 Usp27x Ndufs5 Sp2 Chtf8 Shank3 Pdik1l Tmem250 Rgn Tapt1 Comt Tubgcp6 Lactb Hnrnph1 Slc38a2 Tshz1 Sall2 Exoc8 Abcc4 Ankrd26 Foxj3 Yeats4
Memo1 Ccne2 Slc25a10 Klhl42 Elf1 Trp53bp2 Lrrc57 Akr1a1 Cldn1 Ifit3 Nrbp1 Ap1s2 Pwwp2a Pitrm1 Heatr3 Ube4b Trim35 Dzip3 Ikbke Nsun3 Bfar Eif4a2 Bnip2 Elp5 Pwwp3a
Atad2b Zfp385b Gga2 Stx8 Abhd5 Lratd2 Cdk19 Smarca2 Gys1 Atp6v0d1 Aifm1 Gm38431 Gpr146 Ndc1 Tpm2 Psmd11 Lhfpl6 Crip2 Msantd4 Wdr37 Tcerg1 Adck1 Snx5 Rnf41 Prkag1
Eri3 Map10 Asb11 Exosc8 Ncf1 Vsig4 Ankrd28 Srp19 Rps3a1 Pdcd1 Glb1 Chd1 Wtap Pgm2l1 Tnc Klhl31 Naa16 Gypc Uprt Maml1 Rps6kb1 Angpt1 Golim4 Hdhd5 Basp1
Zfp937 Rb1 Reep1 Zkscan1 Plin4 Ing3 Dhx38 Cstf3 Gatd3a Tgfbr1 Rbm12 Pkn1 Alpk3 Atxn1 Ca13 Zfp322a Ddi2 Cldn2 Mpdu1 Notch2 Ms4a6b Sec14l2 Snap29 Lats2 Gan
Nop58 Thap4 Harbi1 Rpl39 Itgb3 Tmem179b mt-Nd5 Diaph3 Oxnad1 Psmg2 Myod1 Maea Cln8 Trir Rbm42 Cdc27 Plec Med1 Phldb2 Usp31 Map3k4 Copg2 Ptgs1 Bclaf3 Fbxl17
Tbp Tmx1 Dazap2 Ythdf2 Srsf9 Ddx21 Crebbp Kif5c Asns Fcna Fancf Hells Ufm1 Nabp1 Klhl30 Ldlrad4 Psmd12 Tubb6 Rab12 Trat1 Gprasp1 Arhgap1 Cep57l1 Ndufa10 Cox19
Ptprg Rsl1d1 Ifi44 Pura Nek6 Uchl4 Msantd7 Flnc Hspg2 Strbp Aff4 Ubn2 Rnf5 Nfyb Rnase6 Ostm1 Tmem186 Glul Pnisr Pla2g6 Smc1a Hivep1 Cdkn2d Ube4a Mllt10
Nipbl Dpm1 Ctnna1 Tmem106b Sepsecs Twsg1 Zdhhc3 Ndufs2 Dync1i2 Yipf5 Ttr Cwf19l2 Skp2 Sdhaf4 Rnf44 Trim55 Dnm1 Icos Ccm2 Slc35b1 Gen1 Traf2 Lyn Mrpl39 Nol12
Sdc3 Ddx11 Tnfaip8 Rab1b Hmgn1 Tmco6 Vma21 Sltm Ncbp2 Ubqln1 Zdhhc7 Cog7 Atp23 Glyr1 Trim72 Tnnc1 Ankrd37 Ccar1 Chml Sema4f Mdh2 Egr2 Sumo3 Parp11 Gpr63
Gsk3b Nudt21 Cnot2 Atp5pf Hbs1l Hspa4l Zfp52 Topors Slc22a1 Ythdf3 Asxl2 Inpp4b Pdcd6 Tsr1 Commd6 Focad Usp49 Rsrc2 Acbd7 Ptgir Sec14l1 Mboat7 Rab8b Zdhhc20 Rab39b
Runx1 Psmd8 Coxfa4 Nars1 Lin7c Trip10 Ago1 Itk Cacnb1 Dtd2 Col3a1 Atf6 Ankrd16 Qtrt1 Dcun1d1 Srsf3 Dhrs7 Trmt10b Hp1bp3 Cplx2 Amigo1 Tubb5 Nop56 Swt1 Mrpl44
Nup214 Gabpb2 Ppard Vasn Picalm Tead1 Ssb Adam10 Frmd4b Parp4 Dexi Ezr Rbm39 Rer1 Ccdc9 Slc6a8 Stk38 Fem1c Nln Pcf11 Lrrc40 Tmem33 Msl1 Ndc80 Pink1
Aqp11 Sec16a Nipsnap3b Aldh1b1 Agps Aim2 Bach2 Fryl Eif4g1 Cd80 Zfp26 Tmed3 Ube2l3 Plxnd1 Snx9 Adamts6 Klhl7 Nbl1 Commd9 Nsmaf Mid1ip1 Zdhhc17 Rnf169 Aff3 Pus10
Ube2h Kifbp Pias2 Lss Eif6 Cdc14a Cflar Gadd45b Hira Lancl3 AW209491 Scg2 Shoc2 Prdx1 Inpp5k Mrpl32 Dusp5 Mapkbp1 Bud13 Extl3 Cep170 Xrn2 Cblb Zfp62 Leng8
Gpd2 Zranb3 Lysmd3 Ss18l2 Tk1 Nfatc2 Hspa12a Plaa Lrrfip1 Vcan Cep97 Armc3 Aqp5 Sars1 Fbxo11 Etfdh Bpnt2 Mpdz Cyth3 Bag4 Lrrc2 Smim10l1 Rasal2 Ripk3 Psip1
Tulp4 Usp45 Tcaim Cyth4 Ptgr2 Caprin1 Sema6a Sh3bp5 Sema4d Cast Pex14 Aurkaip1 Phactr2 Carf Eef1akmt1 Ifnar1 Pigq Ctps1 Eci2 Golgb1 Ctdp1 Rdh10 Rsu1 Laptm4a Gab2
Erc1 Cpox Kif1c Otud5 Atp2c1 Hipk1 Dgkh Lat Dusp11 Sh3pxd2b Galnt2 Rpl34 Uimc1 Limd1 Phf6 Hmg20a Apmap Golm1 Mto1 Fth1 Xdh Sos2 Mlh3 Gal3st3 Ezh1
Sypl1 Mrpl28 Jagn1 Pon1 Iffo1 Nt5c1a Usp7 Fam32a Pdcl3 Auts2 Tbl3 Sacm1l Scarb1 Mob3a Sec23ip Prrc2b Arhgap35 Cmas Flt1 Hpn Rbm22 Grb14 Inpp5a Epg5 Lamtor3
Rbms1 Acaca Arl6ip6 Cops2 Sharpin Zbtb25 Dhx29 Polh Mcc Txndc5 Wdfy4 Lzic Tbc1d9 Vasp Rasl2-9 Tspyl1 Echdc1 Tmem67 Slbp Slc38a6 Pbx2 Usb1 Tnks Cd47 Gpnmb
Herpud1 Ube2d2a Gm6665 Tom1l1 Klc2 Cul2 Vangl1 Dpf2 Bltp1 Slc25a32 Nelfcd Myl1 Gopc B3galt6 Psmb1 Enox2 Lrrc8c Aldh18a1 Kat2b Fam168a Ascl2 Fyco1 Gja1 Rp2 Igtp
Lpl Cacybp Snupn Gpd1l Egfr Eva1b Dennd11 Cdc42se2 Parp8 Rtcb Mindy2 Coq5 Elk4 Zfp410 Mapk14 Cd2bp2 Alcam Crybg3 Sf3b6 Ggta1 Tmed10 Senp7 Btbd9 Ints6 Bcl2l11
Polk Ski Cipc Gstz1 Diaph1 Spry2 Fndc1 Creld1 Gna13 Cd3g Cyfip1 Errfi1 Rhoh Susd1 Larp7 Osbpl8 Lars2 Antxr2 Nmd3 Hnrnpa1 Cep104 Med7 Gstm1 Gnpnat1 Ltbp1
Atp5f1c Cit Mia2 Cyria Akirin1 Mical3 Mycbp Casp12 Zfp462 Kpna4 1700025G04Rik Cd226 Iqsec2 F12 Pfn1 Vps50 Kpnb1 Adam15 Tent5c Aspm Ola1 Osbpl11 Chtf18 Mcm8 Hmgcr
Pdhb Csrnp1 Cog4 Maco1 Riok3 Zbtb7a Nt5e Setx Srgap3 Fastkd3 Grk2 Tex264 Usp48 Clmn Bora Cct3 Tceanc2 Pcgf5 Tigd2 Wdr47 Mxd1 Gk Dmd Pik3ip1 Dhx15
Mast3 Pam Capn7 Gse1 Fam162a Cep72 Ndrg2 Repin1 Lsm12 Rapsn Usp36 Tpgs2 Foxp4 Pgrmc2 Mkks Immt Dennd5a Tkt Asah1 Ap3b1 Lrrc1 Abi2 Uspl1 Camta2 Atf7
Bri3 Aicda Vegfb Coro7 Map4k2 Tmed5 Rcc1 Kcmf1 Fbxo21 Crat Larp4 Lamb1 Bclaf1 Akt2 Gata3 Trdmt1 Nptn Tnfrsf1a Spen Crybg1 Anapc4 Rpl13a Dsc2 Ptpn3 Gsn
Myh1 Sema6d Usp4 Mid2 Fignl1 Cdadc1 Rxrg Brox Prmt5 Ncapd3 Plcb4 Chid1 BC004004 Mtdh Dld Hnrnph3 Sar1a Septin9 Ano8 Vps13d Gm20604 Gpat3 Vamp3 Stx11 Plxnb1
Fnbp1 Adnp2 Brix1 Dnmt3b Med6 Gm45837 Mkrn1 Txndc15 Prkx Rrm2b Klkb1 Atp5f1a Cbx5 Srcap Wdhd1 Slc5a3 Mmp19 Prpf39 Naa30 Pigu Ech1 Usp14 Ankrd50 Wdr74 Pik3c3
Mob2 Septin8 Iws1 Ccdc66 Plekhh1 Dennd6a Acadl Pdgfrb Rnf113a1 Dst Plcxd2 Ptbp3 Atf7ip Ccnb2 Slc9a8 Psmc2 Tcp11l2 Ece1 Smyd2 Eif4g3 Septin1 Prr11 Itsn1 Fli1 Cd24a
Tfcp2l1 Rufy2 Plekha2 Slc43a3 Dnah7a Pals1 Bcl2l2 Slc1a4 Rad23b Sin3a Ptcd3 Nr2f2 Brd1 BC005561 Ak3 Naf1 Prim1 Myh11 Gpr35 Ngf Cfap97 Vps8 Abhd4 Csnk1g3 Styx
Gm7694 Cd180 Sod2 Jak1 Stoml2 Man1a Zbtb41 Fbrsl1 Glmp Akt3 Crebrf Ssr2 Siah1b Map3k1 Atp5po Fyn Lamc1 Gata2 Dtl Gxylt1 Chmp1b Mob3b Ccl9 Ndufa12 Gatad2b
Zfyve26 Fam117a Glg1 Usp2 Dennd1b Fbxo36 Rrm1 P2ry2 Sprtn P2rx7 4933427D14Rik Prcp Pias4 Rnf152 Abcg8 Gbp2 Erp44 Vegfa Fdxacb1 Rnf141 Gins1 Qpctl Palmd Rnf11 Otud7b
Ctla2a Igsf8 Btbd10 Glrx2 Bdp1 Snd1 Baz1b Srsf10 Dcbld2 Zfp473 Orc5 Rbm33 Nedd4 Xpr1 Azi2 Rnf10 Zfp282 Ces3b Gla Rnf135 Atp5pb Rps6ka1 Slc25a33 Pdlim5 Cgn
Fbxl19 Zfyve16 Retreg3 Ddx50 Entpd7 Gnptab Cryzl1 Hoxa5 Ccz1 Bst2 Cxcl1 Pabir2 Cmtm4 Nbas Klf13 Trmt2b Tbc1d23 Stub1 Peak1 Gskip Dop1a Fam13c Kmt5b Dnajb2 Pnpla2
Pde8a Cdk17 Gcnt2 Map3k3 Phf2 Stxbp5 Gpt2 Sptbn2 Sft2d2 Cyp4v3 Ranbp3 Ppp1r3a Fyttd1 Gimap1 C4b Ipmk Pfkfb3 Gli3 Cd5l Son Atg4d Crebl2 Smc2 Trip13 Msmo1
Lama4 Gulp1 Abcb11 Cpm Icam1 Kars1 Aldh1a7 Ing5 Arhgef9 Rhoc Shtn1 Mylk4 Fat4 Mitf Tbc1d13 Bcl9 Cnih4 Arrb2 6030458C11Rik Tiam1 Dnajc11 Purg Ccdc47 Itch Mief1
Pmaip1 Fzd6 Neo1 Vdr Zbtb42 9430015G10Rik Sdf4 Zfp513 Kctd10 Trappc3 Brca1 Tank Rnf217 Adh5 Ehd4 Stxbp3 Snx18 Dnmt1 Zfp622 Abhd17a Rassf3 Tacc1 Klf5 Stbd1 A4galt
Rbm38 Eif4enif1 Angptl3 Gtse1 Czib Tcaf2 Stat4 Fndc3a Wdr48 Scn5a Zkscan6 Washc4 Kif4 Nsun2 Nfe2l2 Lman1 Esyt1 Fnbp4 Akap1 Poldip2 Ctnna3 Gbf1 Gnb4 Tut7 Ackr5
Itga6 Slc25a11 Ark2n Ptar1 Usp3 Ppp1r12a Phip Thoc2 Abhd13 Kdm5b Nck2 Wdr1 Ppm1h Wls Pck1 Apbb2 Srrt Lin54 Eif3b Cldn12 Szrd1 Trit1 Lgals9 Fam174b Spdl1
Chac1 Per2 Spag5 Asap2 Upp2 Tspan13 Trib2 Klhdc2 Ralgapb Pacc1 Akr1e1 Agpat5 Agl Ppp2ca Ddx59 Dnah8 Cd74 Edil3 Dcp1a Bub3 Rnf111 Mapkapk2 Smcr8 Zfp280c Map3k12
Abhd2 Ndufaf6 Nme1-nme2 Fra10ac1 Usp16 Castor2 Tgfb2 Panx1 Dvl3 Eya4 Cbx2 Plxna2 Hc Cln3 Dnmt3a Mbd5 Polr3d Cenph Glod4 Abcg2 H6pd Anapc1 Ppara Aldh2 4930503L19Rik
Tmem161b Fbxw8 Akap9 Armcx2 Ift70b Nab1 Tmem38a Scamp1 Clk1 Myo1g Sanbr Evi2 Adamts5 Samd8 Mark3 Hadha Mcl1 Ddx39b Mllt3 Casp6 Supt16 Nasp Parva H1f0 Tmcc1
Atp6v1c1 Oxa1l Otulin St3gal6 Dbf4 Cox11 Eif1a Rap2a Sec11c Dock11 Cpeb1 Zbtb11 Fkbp5 Tmem135 Gas2l3 B3galnt1 Pcdh7 Asrgl1 Pycard Dock2 Agap3 Vps13a Chn2 Snrnp200 Trappc6b
Nup205 Epcam Elk1 Rab6a Jun Slc3a2 Bzw1 Pex3 Tns2 Dpp3 Spast Ak2 Utp14b Nipa2 Anpep Slco1a4 Nelfa Vps37c Ocln Khdc4 Dpyd Rab2a Habp2 Slc16a6 Tbc1d8b
Slc40a1 Adm Ltap1 Serpinb9 Bckdha Mef2c Arid1b Yes1 Tmem128 Stat5b Rnd3 Pde4b Rcor3 Cttnbp2nl Mycl Kcnk10 Pfdn4 Serpina1c Plin5 Brd7 Dcps Zfyve21 Dynll2 Zfp97 Cetn3
Myom1 Kat2a Tcf25 Ap2a1 Rere Hipk2 Tent5a Zfp638 Fga Ids Bcl7b Tcf7 Qser1 Insm1 Sntb1 Snw1 Glo1 Zfp248 Cib1 Pdia4 Brwd1 Ssbp3 Tnfrsf8 Ebag9 Tubgcp3
Dag1 Ccdc8 Rpsa Dnaaf9 Ogfr Mex3b Smurf1 Fubp3 Tpp1 Specc1l Raph1 Atp7a Arl2bp Gfpt1 Ccdc112 E2f7 Timm29 Sbno1 Crcp Lrp12 Sephs1 Clns1a Cyp51 Rcn1 Gjb1
Susd6 Prr14l Trio Asl Stk35 Sun1 Slc39a10 S100a16 Cyb5rl Polr2b Prtg Mlycd Rpap1 Sbk1 Fbxw2 Sgo2a Gspt1 Nt5c2 Lcp2 Csnk1d Yaf2 Pros1 Mtrex Mtfr1 Polq
Pabpc1 Cpne8 Chmp2a 2310061I04Rik Ddx17 Vmp1 Itga7 Chek2 Mtpn Hsd3b7 C1galt1 Cebpz Sardh Moap1 Prpf18 Wdr11 Sppl3 Crtc3 Sik2 Rb1cc1 Masp2 Ebf3 Acox2 Slc46a3 Asb4
Cdk18 Ube2g2 Slc16a7 Ubp1 Fkbp4 Crybg2 Cops3 Nfkb2 Scarb2 Cryab Fam3c Pdcl Micos13 Slc25a3 Rap2b Nfxl1 Arhgap39 Tmem65 Acad11 Irf9 Chd7 Slf1 Fkbp9 Tnfrsf10b Tfg
Cilk1 Mybpc3 Scarf1 Tead4 Slc25a20 Park7 Fbxl7 Whamm Cxcl12 Pafah1b1 Uchl3 Fars2 Vps37a Pi4k2b Nol7 Nacc2 Kctd6 Ninj1 Mb21d2 Gphn Ccrl2 Ldb1 Rrm2 Rif1 Rangap1
Thada Abhd17c Slc4a4 Spryd7 Nipal3 Enah Psmd10 Cnot4 Hikeshi Notch1 Chrac1 Pgap4 Nfya Dhrs1 Dpp8 Prim2 Ryk Stil Icmt Atg16l1 Tmtc3 Il2rb Smg1 Gpr180 Ccl4
Atp1a2 Socs5 Nup50 Foxo3 Tent4b Spats2 Emc4 Ethe1 Dcaf5 Mccc2 Hcfc2 Pfkm Fads6 Zfp655 Tmem60 Vps18 Dsg2 Tango2 Ubtf Slc22a15 Zranb2 Unc45b G0s2 Trpv2 Kank1
Card10 Yap1 Pank2 Prrc1 Nudt3 C3 Dpysl2 Enpep Paics Ube3a Sf3b3 Cdo1 Tmco1 Mmab Ptgr3 Map7d1 Rin2 Rida Ripk4 Knl1 Os9 Mms22l Arl8b 1700109H08Rik Cbfb
Rps15 Gm57857 Rgp1 Galns Kidins220 Dcn Orm1 Myof Rwdd2a Ppp2r1b Dennd10 Leprotl1 Mgarp Ssbp2 Hhatl Nrn1 Cdkn1b Tm2d1 Cc2d2a Dus2 Gm49496 Arid4b Fabp4 Ccng2 Mplkip
Plpp6 Ubap2 Nfkbiz Ppp1r15b Sfpq Ggh Cdc34 Safb Lif Tmem64 Cd276 Ccnt1 Kbtbd2 Rps5 Bcap31 Fbxw10 Rbm18 Ccdc171 Dnajb14 Eef1akmt2 Relt Parp14 Xtbd1 Srrm1 Naca
Pou2f2 Ercc6 Kdr Cs Mrpl52 B3gnt5 Hic1 Zfp456 Zfp280b Mrgpre Nagpa Rtkn Cacna2d1 Pdzd11 Plekhm1 Slco4a1 Apobec2 Mtss2 Mapre2 Slirp Paip2b Slc19a2 Srsf1 Polr3k Snapin
Wipi2 Eif4b Il17ra Cenpe Med21 Ip6k1 Srsf4 Lrrc17 Spata2 Zfp120 Zfp87 Zfp831 Or51e2 Atp5mg Tgfbi Dpy19l4 Igsf1 Smu1 Cemip2 Bag3 Erlin2 Fam114a2 Ccl1 Nfkbid Cds2
Ttc28 Stambpl1 Rbpj Armcx1 Azin1 Ccndbp1 Smurf2 Rhno1 Angel2 Pnrc2 Cnppd1 Spag7 Dusp16 Cdc42ep3 Plekho1 Tex261 Tdrd3 Orc6 Serpinh1 Ust Nup98 Fbxo30 Scd1 Me2 Cpsf7
E2f2 Slc30a1 Dmp1 Ap2a2 Slc39a9 Smco4 Tmem8b Fat1 Lmtk2 Drg1 Tpbg Ndfip1 Zc3h7a Ssr4 Thoc1 Ocrl Camk2d Fsd2 Milr1 Hsd17b12 Flna Pigm Exo1 Irx3 Ptprb
Sp100 Frmd5 Zcchc9 Lair1 Ctsl Hnrnpk Egr3 Zfp319 Rwdd4a Slc9a6 Zbtb44 Tab3 Trp53inp1 Mepce Slc25a51 Stk4 Arid1a Rnf138 Zbtb35 Rbm15b Gm21970 Ablim1 Pdia3 Cpne2 Parm1
Slc67a2 Pds5a Thumpd3 Gmeb2 Nek1 Zfp697 Spice1 Jazf1 Krt80 Dcaf10 Coro1c Gdf15 Tnfrsf11b Efemp2 Pcca Cyp4a32 Slc25a4 Gzf1 Tcf12 Inhba Apbb1ip Rplp0 Srp68 Pcmt1 F5
Ankrd13c Zfp518b Tex15 Slc17a6 Zfp318 B230219D22Rik Wdr81 Stard7 Trmo Rgs16 Ccr5 Rnf167 Prrx1 Max Npm1 Hoxc9 Ufsp2 Mdfic S1pr2 Tmem18 Cpn2 Tet2 Vwa5a Ubr4 Pcgf6
Map3k20 AI597479 Eng Fnta Tle5 Maf Stip1 Ccnd3 Smg6 Samsn1 Ccdc102a Tnfaip1 Sorbs1 Adam9 H2-D1 Sap130 Maoa Ehmt1 Azgp1 Echs1 Rad54l2 Ctnnb1 Nkrf Apool Cand1
Ppat Ophn1 Dnajc21 Apbb3 Cyp2e1 Pacs2 Trim24 Ssrp1 Rras2 Nop14 Dbt Specc1 Psmd7 Zwint Rfc1 Nfic Nfam1 Sptan1 Arih1 Dennd2b Edc4 Anxa7 Hnrnpc Psd4 Sparc
Supt5 Pacsin2 Calr Ehd3 Pdk1 Ripk2 Papola Fbxo34 Cdca7l Cdc14b Septin2 Clpb Btg1 Pdcd4 Slc23a2 Shroom2 Stk17b Klf11 Pde4dip Pik3ca Gpi1 9530068E07Rik Polr2a Asb8 Ap1s1
Impdh1 Entr1 Fgl1 Tox Adprhl1 Sbf2 Ankrd13b Mcrip1 Evi5 Dnajc27 Fyb1 Usp47 Coq9 Rnf20 Pdp1 Adam12 Bcs1l Qpct Pxn Rrp12 5031439G07Rik S100a10 Dars2 Slc35e2 Ttll7
Galm Sell Zfp609 Ints13 Dlg5 Efcab7 Snapc4 Sspn Tipin Srf Sgta Tmem69 Eci1 Tle4 Mknk2 Galnt1 Tlk1 Dnajb4 Cops5 Cspp1 Chmp4b Aass Abcb9 Slc25a47 Bhlhe40
Htt Map4k1 Hnrnpa0 Npr1 Dio2 Rab8a Mapre1 Arhgap21 Otud1 Cmklr1 Tnfrsf26 Ppp2r1a Zyg11b Gdap2 Atp13a3 Spcs2 Tns3 Nav1 Ints8 Cnr2 Alkbh5 Tasor2 Zfp287 Poc1a Nck1
Slc4a1ap Slf2 Dusp6 Rela P2ry12 Tmem242 Itga5 Gdpd1 Ipo9 Fry Ednra Gstm7 Haus1 Hnrnpl Nr3c1 Dcaf12 Ogfod1 Ccnc Maf1 Lars1 Psmb7 Lrp1 Ppil2 Gm20547 Cpn1
Ubox5 E2f8 Bnip3l Frmd4a Mphosph10 Tgfb1 Pik3r5 Tmem94 Sash1 Epc2 Lig3 Actn3 Ca8 Swi5 Oxld1 Cmbl Zfp219 Pum3 Slc49a4 Ftsj3 Eif5a2 Myh3 Sec23b Psma1 Rbm7
Ilf3 Net1 Ubash3b Utp4 Tmem59 Nf1 Mapk8 Seh1l Frrs1 Hdlbp Plrg1 Myo9b Srd5a1 Zfp24 Hnrnpu Csf1r Hspa14 Tcap Gucd1 Suclg1 Mettl26 Map2k7 Cdc40 Nr2c1 Cabcoco1
Smad3 Kansl1 Myo18a Pkn3 Map3k7 Gnas Grwd1 Lsm1 Ulk3 Mmgt2 Bnip1 Zbtb38 Nfatc1 Plcb3 Alg1 Acer3 Prps1l3 Sh3bgrl Macir Ppp1r10 Arl6ip1 Nusap1 P2ry10b Prkdc Mecp2
Trmt11 Ifi35 Eefsec Wwc1 Arhgap19 Anapc16 Mcm3 D030056L22Rik Dph1 Ndufs8 Sertad2 Rccd1 Vps33a Lrch2 Gxylt2 Brms1l Atg2b Slc35a1 Yars1 Flrt2 Plekhm3 Prelp Zfp799 Tent2 Edem3
Fadd St8sia4 Mfn2 Bcr Tars1 Cep85 Ercc6l Lcor Rnf168 Pdcd7 Eif2b5 Hmgcs2 Ptpn1 Ccng1 Kpna1 Sclt1 Aatf F9 Zfp467 Dtymk Serinc1 P2ry1 Wars1 Ptpn2 Galnt3
Csnk1a1 Ago3 Arhgef15 Esco1 Bcat2 Uox Pls3 Tada3 Tpd52 Ptbp2 Zeb2 Ahr Klhl11 AI987944 Dynlrb1 Pggt1b Ino80 Ddx41 Ogn Ikzf1 Cdca4 Iftap Chst2 Med16 Clint1
Cd96 Mfsd2a Mylip Coq8a Heatr1 Tpt1 Arhgap31 Ahsa2 Birc3 Slc25a13 Phf21a Ppfibp1 Itsn2 Rigi Marcks Hspb8 Zmynd11 Top2b Eif4a1 Ercc3 Itgb6 Gstm4 Unk Usp8 Ppil4
Amer1 Mindy1 Parp12 Miso1 Mybbp1a Ttc3 Rnf43 Smpdl3a Cd81 Fzd2 Ncapg2 Xbp1 Ndfip2 Cyp2d22 Amy1 Aebp1 Ckap4 Cenpq Socs1 Rnf7 Hk1 Jph2 Casp8 Dyrk2 Tomm22
Sdad1 Tjp1 Rgma Coa5 Traf1 Scfd2 Rbmx Cyp2c50 Napg Serpinb1a Ptprd Kat6a Has2 Pex26 Zfp91 Vgll3 Ccnj Dcbld1 Il10rb Uhrf2 Ngly1 Tbc1d20 Dpysl3 Trip12 Ecd
Abcf2 Mycbp2 Ube2r2 Ctdspl Rdm1 Zfp780b Spin1 Aamp Ankmy2 Hnrnpd Nrip1 Tpm1 Slc50a1 Klhl41 Cth Med28 Pstpip1 Synj1 Slc6a9 Hes1 Cideb Tsc22d2 Cep95 Rpa1 Mettl5
Zfp810 Kcnk3 Mrpl22 Utp23 Ier2 Rack1 Sacs Ctcf Gmpr Hsd17b2 Dock5 Cd3e Tnfaip3 Pigk Nrros Dot1l Tmem164 Bphl Ktn1 Dcaf6 Pisd Pfkp Siglece Atf2 Sh3rf1
Ppp1r12b Ahcyl1 Cst7 Kmt2d Vbp1 Ints3 Mtx2 Idh3a Ccny Pnrc1 Ugt3a1 Trp53bp1 Cbx1 Msi2 Bmp1 Cand2 Sgcd Ttpa Dnm2 Abracl Rfx3 Nap1l4 Xpot Copg1 Eya1
Ide Zbtb7c Plxnc1 Phaf1 Adgre5 Hnrnpa3 Coq10b Inf2 Supt7l Plin2 Abcb10 Mbip Ankfy1 Miga2 Raver1 Lrig2 Crk Ankrd27 Lpar4 Gpam Brd3 Csf1 Lims1 Cps1 Metap1d
Thap2 Zfp141 Arnt Vps35 Cep350 Zfr Lap3 Gsta3 Dnajb12 Klhl25 Aph1c Ydjc Ugdh Dstyk Six4 Slfn5 Acin1 Pid1 Rbm26 Fam107b Hnrnpa2b1 Wdr24 Nudt12 Snx15 Smoc2
Gbp5 Ctla4 Fbxo48 Iffo2 Abhd14a Zfp292 Etnk1 Skida1 Rufy1 Pcm1 Atg4c Trim21 Clk4 Clic1 Tmcc3 Cntrob Tnpo2 Cry1 Slc45a4 Kit Traf6 Uqcr11 Tor1aip1 Vmac Tmbim1
Anxa6 Kdsr Alg10 Fibp Mia3 Rnf220 Mettl21c B3galnt2 Mpp1 Tpm3-rs7 Ppfia1 Gak Fdft1 Lgals3bp Pigv Clec4d Hbp1 Ect2 Ccnq Serpinc1 Vav3 Gabarapl1 Ndufa6 Selenoi Zfp958
Acaa2 Lnx2 Dync1li2 Maz Commd3 Proser1 Ldhb Dctn3 Kntc1 Eri1 Ino80d Shisa5 Add1 Cherp Zfp516 Mrpl18 Casp3 Sphk2 Igf2bp2 Emc2 Chd9 Tbcb Cnbp Zfp715 Cdyl
Dusp2 Akr1c12 Slc25a24 Psmd14 Arfgef2 Ppp3r1 Fam135a Cd28 Tax1bp1 C1qtnf2 Trappc12 Ube2j1 Fbxw7 Ptk2b Ppm1b Prmt6 Hif1a Hectd2 Pde7a Shcbp1 C9 Vdac2 Rab3gap1 Inpp5f Gzma
Ccdc25 Samtor Fn1 Usp11 Rai1 Ywhag Hook3 Mad2l2 Mpi Kctd12 Dusp7 Nedd9 Zfp236 Fgf1 Dlg1 Pgap2 Cdc50a N4bp1 Hes6 Suz12 Prkd2 Egln1 mt-Nd6 Smn1 Mthfr
Elovl1 Habp4 Ssh1 Hmox2 Nhsl1 Shc1 Sh3pxd2a Sema3a Ssu72 Cyp8b1 Septin6 Hmcn1 Nudt8 Lipg Rev1 Egr1 Med12l Fam20b Serpina3n Map1b Fubp1 Cpt1a Plk3 Spata13 Myl12a
Tmem268 Pcgf3 Psmd5 Dbp Pon3 Nubp2 Reck Ripor1 Ivns1abp Tmem161a Sh3kbp1 Trap1 Rbm12b2 Ikzf5 Adss2 Dhx9 Ccp110 Slamf1 Anks3 Dyrk1a Cd300lg Dhcr7 Arhgdia Spg7 Prdm10
Uba1 Mims2 Fnip1 Rhot1 Hpf1 Syne2 Rcan2 Armc7 C8a Psd3 Hipk3 Slc25a1 Dcp2 Sp1 Rnh1 Ppp3ca Gfpt2 Cc2d1b Prkar2a Zzef1 Zfp865 Sipa1l2 Vangl2 Psme3 Afdn
Bcas2 Btg2 Acadvl Tm9sf4 Mxd3 Hykk Il2rg Chd6 Tfam Kctd1 Pde3b Cnot3 Cyb561d1 Ccdc50 Nsmce1 Noct Tmem168 Orm2 Emc6 Srpk1 Nlrc5 Ttc14 Hltf Ccnb1 Atl2
Vipas39 2510039O18Rik Dixdc1 Grpel1 Mtmr6 Zcrb1 Wrn Dipk1a Rictor Baiap2l1 Sfmbt1 Nolc1 Ep300 Hdgfl3 Ephb3 Trim59 Pdpr Tnik Ell Nfkb1 Cebpa Psma6 Srebf2 Maob Mettl21a
Edc3 Trib1 Csrp2 Slc31a1 Dnajc14 Atf1 Aup1 Purb Pde5a Rbm3 Prkacb Dynlt3 Gpbp1 Clk3 Haus6 Stap1 Vcl Slc25a16 Mapkapk3 Ddx47 Cxcl2 Gtpbp2 Pwwp3b Ube2q2 Rexo2
Rbm47 Flii Dcph1 Reln Eif3c Hnrnpr Cyb5r1 Tubgcp2 Myog Ap3s2 Pik3r1 Sfxn4 Pml Pclaf Rab38 Mlip Pitpna Slc35a5 Aggf1 Trim56 Scamp2 Dnajc3 Efr3a Atp1a1 Pmp22
Zfp568 Jrkl Gcc2 Psmd6 Cenpa Ptrh2 Plod2 Mgat5 Cmtm6 B2m Col18a1 Mfhas1 Mrpl57 Adam19 Helz Chmp5 Parp1 Wiz Perp Eva1a Ncln 1700030K09Rik Ubfd1 Nfrkb Isoc2a
Chic2 Manbal Drg2 Dcaf7 Arhgef7 Zbtb6 Abl1 Rttn Bdh1 Pdzk1 Cap2 Golga4 Nbea Knop1 Slco3a1 Olfm1 Casq2 Endog Rfxank Ppp2r5a Foxf2 Casq1 Slc12a2 Pip4p1 Nsd2
Ston1 Pah Mrpl30 Gch1 Mctp2 Wsb2 Bicd1 Pdhx Gns Zeb1 Maml3 Exoc4 Clec4n Zfp738 Gpcpd1 Klhdc10 Inca1 F2r Tfdp2 Dhx16 Npr2 Dsn1 Pan3 Nmt2 Odf2
Jag1 Wdr7 Acap2 Usp10 Qsox1 Plscr4 Trappc8 Slc30a9 Abl2 Smg5 Tnfrsf18 G2e3 Ncoa4 Slc37a3 Agpat3 Tmem68 Slc17a3 Vcam1 Klf4 Zfp592 Il2ra Endod1 Zfp442 Tmx4 Prr13
Anapc5 Spred2 Snx25 Tcp1 Atxn7 Calcrl Ncoa6 Fmnl3 Zbtb46 Fam168b Atp11c Zfp617 Dmtf1 Top2a Dr1 Cnot8 Xirp1 Ptbp1 Man1b1 Hadhb Slc66a2 Ccn1 Smg7 Mbnl2 Pdia5
Cenpb Eri2 Abca7 Wdr43 Dlc1 Elk3 Ptprk Aco1 Tnip3 Mapk6 Araf Ptch1 Phtf2 Vps13b Phkb Gng12 Polr1f Stx5a Irf1 Gpr27 Arhgef12 Wdr83os Cox7a2 Fbxl14 Kantr
Xpo4 Fas Ociad2 Atp6ap2 Sbf1 Ankrd44 Pole4 Wipi1 Gm45140 Clip4 Tsc22d3 Ppp5c Prkaa1 Rassf2 Prox1 Siae Tex10 Rel Nxpe3 Piezo1 Col5a2 Strn3 Ythdf1 Itgav Pdcd11
Kctd9 Mrpl53 Mapk1 Zmiz2 Rprd2 Prickle3 Cnot6 Esf1 Pex6 Ube2g1 Glmn Retsat Thra Ndnf Syncrip Ak6 Slc18b1 Bard1 Cdc37l1 Cdkn2aip Cgnl1 Zfp383 Ubr1 Myo19 Arl5b
Vgll4 Gatad1 Hibadh Thbs1 H2ax

Targets supported by HITS-CLIP, qCLASH (33):
- Inppl1 (inositol polyphosphate phosphatase-like 1)
- Mkln1 (muskelin 1, intracellular mediator containing kelch motifs)
- Slain2 (SLAIN motif family, member 2)
- Tmem38b (transmembrane protein 38B)
- Jchain (immunoglobulin joining chain)
- Cpeb2 (cytoplasmic polyadenylation element binding protein 2)
- Etf1 (eukaryotic translation termination factor 1)
- Ranbp6 (RAN binding protein 6)
- Pes1 (pescadillo ribosomal biogenesis factor 1)
- Ago2 (argonaute RISC catalytic subunit 2)
- Mat2a (methionine adenosyltransferase 2A)
- Fbxl5 (F-box and leucine-rich repeat protein 5)
- Mindy3 (MINDY lysine 48 deubiquitinase 3)
- Gga3 (golgi associated, gamma adaptin ear containing, ARF binding protein 3)
- Sec24a (SEC24 homolog A, COPII coat complex component)
- Rhoq (ras homolog family member Q)
- Vezt (vezatin, adherens junctions transmembrane protein)
- Zfc3h1 (zinc finger, C3H1-type containing)
- Anp32e (acidic nuclear phosphoprotein 32 family member E)
- Btaf1 (B-TFIID TATA-box binding protein associated factor 1)
- Commd1b
- Mtmr4 (myotubularin related protein 4)
- Pim1 (Pim1, proto-oncogene, serine/threonine kinase)
- Tnpo1 (transportin 1)
- Tnrc6a (trinucleotide repeat containing 6a)
- Nbeal2 (neurobeachin-like 2)
- Setd7 (SET domain containing (lysine methyltransferase) 7)
- Mrpl15 (mitochondrial ribosomal protein L15)
- Phc3 (polyhomeotic 3)
- Srrm2 (serine/arginine repetitive matrix 2)
- Cd200 (CD200 molecule)
- Slc39a1 (solute carrier family 39 (zinc transporter), member 1)
- Aak1 (AP2 associated kinase 1)

Targets supported by qCLASH (8):
Cd79b, Fcmr, Gm50253, Phgdh, Pou2af1, Ppp1cc, Snx16, Suds3
